Organism: Nakaseomyces glabratus CBS 138
Source: Gene Ontology annotations
Aspect: biological process
Evidence codes: IEA electronic annotation

Genes annotated directly (1):
- CAGL0C03069g: acts upstream of or within, IEA

GO term: phosphatidylserine metabolic process
The chemical reactions and pathways involving phosphatidylserines, any of a class of glycerophospholipids in which the phosphatidyl group is esterified to the hydroxyl group of L-serine. They are important constituents of cell membranes.
Identifier: GO:0006658
Synonyms: phosphatidylserine metabolism
Parent terms: is a modified amino acid metabolic process; is a glycerophospholipid metabolic process
